hydrolase activity, acting on carbon-nitrogen (but not peptide) bonds, in cyclic amidines
Xenopus laevis, Gene Ontology annotations

Catalysis of the hydrolysis of any non-peptide carbon-nitrogen bond in a cyclic amidine, a compound of the form R-C(=NH)-NH2.

Identifier: GO:0016814
Parent terms: is a hydrolase activity, acting on carbon-nitrogen (but not peptide) bonds
Child terms with annotated genes: adenosine deaminase activity (9); cytidine deaminase activity (5); dCMP deaminase activity (1); guanine deaminase activity (1); cyclohydrolase activity (7); 2'-deoxyadenosine deaminase activity (1); adenosine-phosphate deaminase activity (4)
Aspect: molecular function
Evidence codes: IEA electronic annotation

Genes annotated directly (2):
- aicda.L (activation-induced cytidine deaminase L homeolog): enables, IEA
- aicda.S (activation-induced cytidine deaminase S homeolog): enables, IEA

Further genes annotated to more specific terms (25):
ampd1.L, ampd1.S, gda.L, mthfd2l.S, adad2.S, atic.S, cdadc1.S, gch1.L, ampd3.S, mthfd2.L, adar.S, adarb1.L, adat1.S, adad1.L, dctd.L, cda.S, cda.L, ada2.S, gch1.S, ampd2.S, adat2.L, ada2.L, ada.S, atic.L, mthfd1.L
